# endothelial stalk cell fate specification

Organism: Mus musculus
Source: Gene Ontology annotations
Aspect: biological process
Evidence codes: IDA direct assay

The process involved in the specification of identity of an endothelial stalk cell. Once specification has taken place, a cell will be committed to differentiate down a specific pathway if left in its normal environment. An endothelial stalk cell is a specialized endothelial cell which follows behind the tip cell of an angiogenic sprout.

Genes annotated directly (1):
- Sptbn4 (spectrin beta, non-erythrocytic 4): involved in, IDA PMID:35288568

Identifier: GO:0097103
Synonyms: angiogenic stalk cell fate specification
Parent terms: is a blood vessel endothelial cell fate specification; part of sprouting angiogenesis
